hydroxyethylthiazole kinase activity
Aspergillus nidulans FGSC A4, Gene Ontology annotations

Catalysis of the reaction: 5-(2-hydroxyethyl)-4-methylthiazole + ATP = 4-methyl-5-(2-phosphoethyl)-thiazole + ADP + 2 H+.

Identifier: GO:0004417
Parent terms: is a kinase activity; is a phosphotransferase activity, alcohol group as acceptor
Aspect: molecular function
Evidence codes: IEA electronic annotation

Genes annotated directly (1):
- ANIA_10472 (bifunctional hydroxyethylthiazole kinase/thiamine-phosphate diphosphorylase): enables, IEA
